quinone metabolic process (GO:1901661)
Homo sapiens, miEAA, GO Annotations indirect mature

microRNAs (16):
hsa-miR-1265, hsa-miR-1286, hsa-miR-143-5p, hsa-miR-3665, hsa-miR-376c-3p, hsa-miR-3944-5p, hsa-miR-4464, hsa-miR-4666a-5p, hsa-miR-4722-5p, hsa-miR-4748, hsa-miR-4764-5p, hsa-miR-5087, hsa-miR-657, hsa-miR-6841-5p, hsa-miR-8068, hsa-miR-873-5p
